Gene list: DDOST
Species: Homo sapiens
Database: Harmonizome dataset Pathway Commons Protein-Protein Interactions
Description: dolichyl-diphosphooligosaccharide--protein glycosyltransferase subunit (non-catalytic). This gene encodes a component of the oligosaccharyltransferase complex which catalyzes the transfer of high-mannose oligosaccharides to asparagine residues on nascent polypeptides in the lumen of the rough endoplasmic reticulum. The protein complex co-purifies with ribosomes. The product of this gene is also implicated in the processing of advanced glycation endproducts (AGEs), which form from non-enzymatic reactions between sugars and proteins or lipids and are associated with aging and hyperglycemia. [provided by RefSeq, Jul 2008] (NCBI Entrez Gene Database, 1650)
Link: http://www.ncbi.nlm.nih.gov/gene/1650
Set type: interacting protein
Association: protein-protein associations from low-throughput or high-throughput protein-protein interaction data
Measurement: association by data aggregation

Genes (1730):
A2M, AAK1, AARS1, ABCC1, ABCD1, ABCD3, ABCE1, ABRAXAS1, ABRAXAS2, ACACA, ACADM, ACADVL, ACAT1, ACLY, ACO2, ACOT8, ACOT9, ACOX1, ACP1, ACSL1, ACSL3, ACSL4, ACSM3, ACTA2, ACTB,
ACTBL2, ACTC1, ACTG1, ACTG2, ACTN1, ACTN2, ACTN3, ACTN4, ACTR2, ACTR3, ADAMTSL4, ADK, ADRM1, AFDN, AFG3L2, AGBL1, AGK, AGL, AGO1, AGO2, AGO3, AGPAT5, AGPS, AHCY, AHNAK,
AHSG, AIFM1, AIMP1, AIMP2, AK2, AKAP1, AKAP8, AKAP8L, AKR7A2, ALAD, ALB, ALDH18A1, ALDH1L2, ALDH2, ALDH3A2, ALDH9A1, ALDOA, ALDOC, ALG1, ALPP, ALYREF, AMFR, AMPD1, ANK2, ANKHD1,
ANKRD17, ANP32A, ANP32B, ANXA1, ANXA2, ANXA3, ANXA4, ANXA5, ANXA7, AP1B1, AP1G1, AP2A1, AP2B1, AP2M1, AP2S1, AP3B1, APEH, APMAP, APOBEC3B, APOD, APOE, APRT, ARCN1, ARF1, ARF4,
ARF5, ARF6, ARFGEF1, ARFGEF2, ARG1, ARHGAP4, ARHGEF2, ARHGEF7, ARL2, ARL8B, ARPC3, ASAH1, ASB11, ASPH, ATAD1, ATAD3A, ATAD3B, ATAD3C, ATF2, ATG3, ATG4B, ATG7, ATL3, ATP1A1, ATP1A2,
ATP1A3, ATP1A4, ATP1B3, ATP2A1, ATP2A2, ATP2A3, ATP2B1, ATP2B2, ATP2B3, ATP2B4, ATP4A, ATP5F1A, ATP5F1B, ATP5F1C, ATP5F1D, ATP5ME, ATP5MF, ATP5MG, ATP5MK, ATP5PB, ATP5PD, ATP5PO, ATP6V0D1, ATP6V1A, ATP6V1B2,
ATP6V1H, ATR, ATXN10, ATXN2L, AUP1, AURKA, AURKB, AZI2, AZU1, B3GNT1, BABAM1, BABAM2, BAG2, BAG6, BASP1, BCAP31, BCAS2, BCKDHA, BCLAF1, BLVRB, BMP2K, BMS1, BOLA2, BRCC3, BRIX1,
BSG, BUB3, BYSL, BZW2, C18orf32, C1QBP, CACYBP, CAD, CALCOCO2, CALM1, CALML5, CALR, CALU, CAMK1D, CAMK2D, CAMK2G, CAMKK2, CAND1, CANX, CAP1, CAPN1, CAPN2, CAPN6, CAPNS1, CAPRIN1,
CAPZA1, CAPZB, CARD9, CARM1, CARS1, CAT, CAVIN1, CAVIN3, CBL, CBR3, CBX3, CCAR1, CCDC47, CCDC85C, CCDC86, CCNC, CCT2, CCT3, CCT4, CCT5, CCT6A, CCT7, CCT8, CD2AP, CD44,
CDC37, CDC42, CDC42EP1, CDC5L, CDIPT, CDK1, CDK19, CDK2AP1, CDK3, CDK4, CEPT1, CERS1, CFL1, CHCHD1, CHCHD3, CHD4, CHI3L1, CHLSN, CHMP2A, CHMP4B, CIP2A, CIRBP, CKAP4, CKMT1A, CLCC1,
CLGN, CLIC1, CLN3, CLN6, CLNS1A, CLPB, CLPP, CLPTM1, CLPTM1L, CLPX, CLTA, CLTC, CLTCL1, CMSS1, CNBP, CNNM3, CNOT1, CNOT10, CNOT11, CNOT3, CNP, COASY, COLGALT1, COMT, COPA,
COPB1, COPB2, COPE, COPG1, COPG2, CORO1C, CORO7, COXFA4, CPSF1, CPSF2, CPSF6, CPSF7, CPT1A, CRKL, CS, CSDE1, CSE1L, CSNK1A1, CSNK2A1, CSNK2B, CSTB, CSTF1, CSTF3, CTCF, CTNNB1,
CTNND1, CTPS1, CTPS2, CTSA, CTSD, CTSG, CTSH, CTTN, CUL3, CUL4A, CUL4B, CYB5R3, CYC1, CYCS, CYFIP1, CYFIP2, CYP11A1, CYP19A1, CYP2C8, CYP4Z2P, CYP51A1, CYRIA, CYRIB, DAP3, DARS1,
DAZAP1, DBN1, DBT, DCD, DCTN2, DDB1, DDR1, DDRGK1, DDX1, DDX17, DDX18, DDX20, DDX21, DDX23, DDX27, DDX28, DDX39A, DDX39B, DDX3X, DDX42, DDX47, DDX5, DDX50, DDX54, DDX56,
DDX6, DECR1, DES, DGAT2L7P, DHCR24, DHCR7, DHRS7, DHRS7B, DHX15, DHX16, DHX30, DHX36, DHX9, DIAPH1, DICER1, DKC1, DLAT, DLD, DLST, DNAJA1, DNAJA2, DNAJA4, DNAJB1, DNAJB11, DNAJB12,
DNAJC10, DNAJC13, DNAJC7, DNAJC9, DNM1, DNM1L, DNM2, DNM3, DNMT1, DOCK8, DOK1, DPM1, DPY30, DPYSL2, DRG1, DSC1, DSC2, DSG1, DSP, DUT, DYNC1H1, DYNC1I2, DYNC1LI1, DYNC1LI2, DYNLL1,
EBNA1BP2, ECH1, ECPAS, EDC4, EED, EEF1A1, EEF1A2, EEF1B2, EEF1D, EEF1G, EEF2, EFTUD2, EIF2B4, EIF2S1, EIF2S3, EIF3A, EIF3B, EIF3C, EIF3D, EIF3E, EIF3F, EIF3G, EIF3H, EIF3I, EIF3K,
EIF3L, EIF3M, EIF4A1, EIF4A2, EIF4A3, EIF4B, EIF4E, EIF4G1, EIF4G2, EIF4G3, EIF4H, EIF5A, EIF5A2, EIF6, ELAVL1, ELMO2, ELOC, EMD, EMG1, ENO1, ENO2, EPB41L1, EPDR1, EPHX1, EPN1,
EPPK1, EPRS1, EPS15, EPS15L1, ERGIC3, ERLIN1, ERLIN2, ERO1A, ERP29, ERP44, ESD, ESF1, ESYT1, ESYT2, ETF1, EWSR1, EXOC5, EXOC8, EXOSC10, EXOSC4, EXOSC5, EXOSC6, EXOSC9, EZR, F7,
FAF1, FAF2, FAM120A, FAM91A1, FANCD2, FANCI, FAR1, FARSA, FARSB, FASN, FASTKD2, FASTKD5, FBL, FBXO22, FBXO6, FDFT1, FER, FERMT3, FGFBP1, FH, FIP1L1, FKBP4, FKBP8, FLCN, FLG2,
FLII, FLNA, FLNB, FLNC, FLOT1, FMR1, FN1, FNIP1, FOXK1, FOXK2, FSCN1, FTSJ3, FUBP1, FUBP3, FUS, FXR1, G3BP1, G3BP2, GABARAP, GABARAPL1, GABARAPL2, GAK, GALK1, GANAB, GAPDH,
GARS1, GART, GATAD2A, GBA1, GCDH, GCN1, GDPD1, GEMIN4, GEMIN5, GFAP, GFPT1, GFPT2, GLB1, GLMN, GLRX3, GLS, GLUD1, GLUD2, GMPS, GNA12, GNA13, GNAI2, GNAI3, GNAL, GNAO1,
GNAS, GNAT3, GNB1L, GNB2, GNL2, GNL3, GNPAT, GOLGA2, GOLGA7, GOLGB1, GOLT1B, GP1BB, GPAT4, GPATCH4, GPC6, GPRC5A, GRB2, GRK2, GRK3, GRPEL1, GRWD1, GSK3A, GSK3B, GSN, GSTK1,
GSTP1, GTF2B, GTF2I, GTF3C1, GTF3C2, GTF3C3, GTF3C4, GTF3C5, GTF3C6, GTPBP10, GUSB, GYG1, GYS1, H1-1, H1-10, H1-2, H1-4, H1-5, H2AC4, H2BC13, H2BC21, H3-4, H4C6, HACD3, HADHA,
HADHB, HARS1, HARS2, HAT1, HAX1, HBA2, HBE1, HBG1, HBG2, HBZ, HDAC5, HDAC6, HDLBP, HEATR1, HEATR3, HECTD1, HEXIM1, HIGD1A, HIP1, HIP1R, HK1, HK2, HLA-B, HLA-C, HM13,
HMGA1, HMGB1, HMGB2, HNF4A, HNRNPA0, HNRNPA1, HNRNPA2B1, HNRNPA3, HNRNPAB, HNRNPC, HNRNPD, HNRNPDL, HNRNPF, HNRNPH1, HNRNPH2, HNRNPH3, HNRNPK, HNRNPL, HNRNPM, HNRNPR, HNRNPU, HNRNPUL1, HNRNPUL2, HP1BP3, HPRT1,
HPSE, HRNR, HSD17B10, HSD17B12, HSD17B4, HSP90AA1, HSP90AA2P, HSP90AA4P, HSP90AB1, HSP90AB2P, HSP90AB4P, HSP90B1, HSPA1B, HSPA1L, HSPA4, HSPA4L, HSPA5, HSPA6, HSPA7, HSPA8, HSPA9, HSPB1, HSPBP1, HSPD1, HSPE1,
HSPH1, HUWE1, HYOU1, IARS1, IDH1, IDH2, IDS, IFI16, IFIH1, IGF2BP1, IGF2BP2, IGF2BP3, IGF2R, IGHG1, IGHG2, IGHM, IGKV1-5, IKBIP, IKBKB, IKBKE, IKBKG, ILF2, ILF3, ILKAP, IMMT,
IMP3, IMPDH2, INPPL1, IPO5, IPO7, IPO8, IPO9, IQGAP1, IRAK1, IRS4, IST1, ITGA2, ITGA5, ITGB1, ITGB2, ITGB4, ITSN2, JUP, KARS1, KBTBD6, KCTD12, KDELR2, KEAP1, KHDRBS1, KHSRP,
KIDINS220, KIF2C, KIF5A, KIF5B, KIF5C, KLC1, KLHDC2, KPNA2, KPNB1, KRT1, KRT10, KRT13, KRT14, KRT15, KRT16, KRT17, KRT18, KRT19, KRT2, KRT24, KRT3, KRT4, KRT5, KRT6A, KRT6B,
KRT6C, KRT7, KRT75, KRT76, KRT77, KRT78, KRT8, KRT80, KRT82, KRT9, KRTCAP2, KTN1, KYAT3, LAGE3, LAMA5, LAMB2, LANCL1, LARP1, LARP4, LARP4B, LARS1, LCP1, LDHA, LDHB, LETM1,
LETM2, LGALS1, LGALS3BP, LGALS7B, LGMN, LIMA1, LMAN2, LMBR1, LMNA, LMNB1, LONP1, LPCAT1, LPCAT2, LPGAT1, LRPPRC, LRRC59, LRRC8C, LSM2, LSM3, LTN1, LYAR, LYPLA1, LYPLA2, LYPLAL1, LYZ,
LZTR1, M6PR, MACF1, MACROD1, MACROH2A1, MAD2L1, MAGEA6, MAGED1, MAGED2, MAGT1, MAIP1, MAOA, MAP1B, MAP3K11, MAP4, MAPK1, MAPK14, MAPK6, MAPK8, MAPRE1, MARCKS, MARK2, MARK3, MARK4, MARS1,
MAT2A, MATR3, MBD3, MBNL1, MBOAT7, MCC, MCM2, MCM3, MCM4, MCM5, MCM6, MCM7, MDH2, MDN1, ME2, MED12, MED13, MED13L, MED14, MED15, MED16, MED17, MED20, MED23, MED24,
MED25, MED26, MED27, MED29, MED4, MED8, MED9, MELK, MEMO1, MGME1, MICOS13, MICU1, MICU2, MIF, MLEC, MLF2, MOGS, MON2, MOV10, MPHOSPH10, MPO, MRE11, MRM1, MRPL12, MRPL15,
MRPL18, MRPL19, MRPL40, MRPL41, MRPL43, MRPL48, MRPL9, MRPS12, MRPS14, MRPS15, MRPS16, MRPS17, MRPS18B, MRPS2, MRPS22, MRPS23, MRPS26, MRPS27, MRPS28, MRPS31, MRPS34, MRPS35, MRPS7, MRPS9, MRTO4,
MSH2, MSH6, MTA1, MTA2, MTDH, MTFMT, MTHFD1, MTHFD2, MTREX, MTX1, MVP, MYBBP1A, MYDGF, MYH9, MYL6, MYO18A, MYO1E, MYO1F, NAA15, NAA38, NACA, NAP1L1, NAPA, NARS1, NAT10,
NBR1, NCAPD3, NCAPG, NCKAP1L, NCLN, NCOA7, NCSTN, NDUFA10, NDUFA2, NDUFA8, NDUFS1, NDUFS2, NDUFS3, NEDD4, NEK9, NELFE, NIBAN1, NIF3L1, NIPSNAP1, NIPSNAP2, NLRX1, NME1, NME2P1, NOA1, NOC2L,
NOC3L, NOC4L, NOLC1, NOM1, NOMO1, NONO, NOP14, NOP16, NOP2, NOP53, NOP56, NOP58, NOP9, NPC1, NPM1, NQO1, NQO2, NRDC, NSDHL, NSF, NSMAF, NSUN2, NTPCR, NUAK1, NUCLEOLIN,
NUDC, NUDT1, NUDT21, NUMA1, NUP155, NUP188, NUP205, NUP210, NUP214, NUP88, NUP93, NXF1, NXT1, OAT, OGDH, OGDHL, OLA1, OPLAH, OSBPL8, OSGEP, OTUD4, OTULINL, P4HB, PABPC1, PABPC3,
PABPC4, PABPN1, PAFAH1B3, PAICS, PARP1, PCBD1, PCBP1, PCBP2, PCM1, PCMT1, PCNA, PDCD1, PDCD10, PDCD6, PDCD6IP, PDHA1, PDHB, PDIA3, PDIA4, PDIA6, PDPK1, PELO, PES1, PFDN2, PFKL,
PFKP, PFN1, PFN2, PGAM1, PGAM2, PGAM5, PGK1, PGRMC1, PGRMC2, PHB1, PHB2, PHF5A, PHGDH, PI4KA, PICALM, PIGK, PIGN, PIK3R2, PIKFYVE, PIM1, PIN1, PIP, PKM, PKN1, PKN2,
PKP1, PKP3, PLAA, PLCD3, PLEC, PLIN3, PLK1, PLOD1, PLOD3, PLRG1, PLS1, PLS3, PMVK, PNO1, PNP, PNPLA6, POF1B, POLD1, POLDIP2, POLR1A, POLR1C, POLR1G, POLR2A, POLR2B, POLR2C,
POLR2E, POLR2H, POLR2I, POLRMT, POP1, PPA1, PPA2, PPIA, PPIB, PPID, PPIF, PPIH, PPIL1, PPL, PPP1CA, PPP1CB, PPP1CC, PPP1R10, PPP2CA, PPP2CB, PPP2R1A, PPP2R2A, PPP2R2B, PPP2R5C, PPP2R5E,
PPP6C, PPP6R3, PPT1, PRDX1, PRDX2, PRDX3, PRDX4, PRDX5, PRDX6, PRKAA1, PRKAA2, PRKAB1, PRKAB2, PRKACA, PRKACB, PRKAG1, PRKAG2, PRKAR2A, PRKCA, PRKCD, PRKCI, PRKCSH, PRKDC, PRMT1, PRMT5,
PRPF19, PRPF3, PRPF31, PRPF38B, PRPF39, PRPF4, PRPF6, PRPF8, PRPH, PRR4, PRRC2C, PRTN3, PSMA1, PSMA2, PSMA4, PSMA6, PSMA7, PSMB1, PSMB2, PSMB4, PSMB5, PSMC1, PSMC2, PSMC3, PSMC4,
PSMC5, PSMC6, PSMD1, PSMD11, PSMD12, PSMD13, PSMD14, PSMD2, PSMD3, PSMD4, PSMD6, PSMD7, PSMD9, PSME3, PSPC1, PTBP1, PTCD3, PTGES2, PTGES3, PTK2B, PTOV1, PTP4A3, PTPN1, PTPN11, PTPN23,
PTRH2, PUF60, PUM1, PUM3, PUS1, PWP1, PYCR1, PYCR2, PYCR3, QARS, QKI, QPCT, QPCTL, RAB10, RAB11A, RAB14, RAB15, RAB1A, RAB1B, RAB2A, RAB2B, RAB33B, RAB35, RAB39A, RAB4A,
RAB5B, RAB5C, RAB6A, RAB7A, RAB8A, RAC1, RAC2, RACK1, RAD23B, RAI14, RAN, RANBP1, RANBP2, RANBP6, RANGAP1, RAP1B, RAP2B, RARS1, RAVER1, RBBP4, RBBP6, RBBP7, RBM10, RBM14, RBM15,
RBM17, RBM19, RBM26, RBM3, RBM34, RBM39, RBM4, RBM42, RBMX, RBMXL2, RCBTB1, RCC1, RCC2, RCN2, RDH11, RDH13, RDX, RFC3, RFC4, RFXANK, RHBDD2, RHOC, RNF149, RNH1, RNPEP,
RO60, RPA1, RPL10, RPL10A, RPL10L, RPL11, RPL12, RPL13, RPL13A, RPL14, RPL15, RPL17, RPL18, RPL18A, RPL19, RPL21, RPL22, RPL23, RPL23A, RPL24, RPL26, RPL26L1, RPL27, RPL27A, RPL29,
RPL3, RPL30, RPL31, RPL32, RPL35, RPL35A, RPL36, RPL37A, RPL38, RPL4, RPL5, RPL6, RPL7, RPL7A, RPL8, RPLP0, RPLP1, RPLP2, RPN1, RPN2, RPS10, RPS11, RPS12, RPS13, RPS14,
RPS15, RPS15A, RPS16, RPS17, RPS18, RPS19, RPS2, RPS20, RPS21, RPS23, RPS24, RPS25, RPS26, RPS27, RPS27L, RPS28, RPS29, RPS3, RPS3A, RPS4X, RPS5, RPS6, RPS6KA1, RPS6KA2, RPS6KA3,
RPS6KA4, RPS6KA6, RPS7, RPS8, RPS9, RPSA, RPTN, RRBP1, RRM1, RRP12, RRS1, RSL1D1, RTCA, RTCB, RTN4, RTRAF, RUVBL1, RUVBL2, S100A10, S100A11, S100A16, S100A2, S100A7, S100A8, S100A9,
SACM1L, SAMHD1, SAP18, SAR1B, SARS1, SART1, SART3, SCAMP3, SCAP, SCARB2, SCCPDH, SCFD1, SCFD2, SCO2, SCRIB, SCYL1, SDAD1, SDCBP, SDF2L1, SDF4, SDHA, SDHB, SEC11A, SEC11C, SEC22B,
SEC23A, SEC23B, SEC24A, SEC24B, SEC24C, SEC31A, SEC61A1, SEC61B, SEC63, SEL1L, SEPTIN7, SERBP1, SERPINB13, SERPINB2, SERPINB3, SERPINB4, SERPINB8, SERPINH1, SF1, SF3A1, SF3B1, SF3B2, SF3B3, SF3B4, SF3B5,
SFN, SFPQ, SFXN1, SFXN3, SGPL1, SH3BP1, SHMT2, SIK2, SIK3, SIRT1, SLC16A1, SLC1A3, SLC1A5, SLC25A1, SLC25A10, SLC25A11, SLC25A12, SLC25A13, SLC25A19, SLC25A21, SLC25A22, SLC25A24, SLC25A3, SLC25A33, SLC25A4,
SLC25A5, SLC25A6, SLC27A2, SLC2A1, SLC39A14, SLC39A7, SLC3A2, SLC4A5, SLC7A5, SLIRP, SLTM, SMARCA4, SMARCA5, SMARCB1, SMC1A, SMC3, SMC4, SMCHD1, SMYD3, SND1, SNRNP200, SNRNP70, SNRPA1, SNRPB, SNRPB2,
SNRPC, SNRPD1, SNRPD2, SNRPD3, SNRPE, SNRPF, SNRPG, SNU13, SNX3, SOX15, SPAG5, SPCS1, SPCS2, SPCS3, SPIN1, SPNS1, SPR, SPTAN1, SPTBN1, SPTLC1, SPTLC2, SQOR, SQSTM1, SREK1, SRI,
SRM, SRP14, SRP68, SRP72, SRP9, SRPK1, SRPRA, SRPRB, SRRT, SRSF1, SRSF11, SRSF2, SRSF3, SRSF5, SRSF6, SRSF7, SRSF9, SSB, SSBP1, SSR1, SSR3, SSR4, SSRP1, STAT1, STAT2,
STAT3, STAT5B, STAU1, STBD1, STING1, STIP1, STK10, STK3, STK38, STK4, STMN1, STOM, STON2, STRAP, STS, STT3A, STT3B, STUB1, STXBP2, STYXL1, SUB1, SUCLA2, SUN2, SUPT16H, SURF4,
SUZ12, SYK, SYNCRIP, SYNE1, TAB1, TACSTD2, TAF15, TAGLN2, TANK, TARBP2, TARDBP, TARS1, TARS2, TBC1D15, TBC1D2B, TBCD, TBK1, TBKBP1, TCERG1, TCP1, TECR, TENM3, TEX10, TF, TFAM,
TFB2M, TFG, TFRC, TGM1, TGM3, THBS1, THOC2, THRAP3, TIA1, TIAL1, TIMM13, TIMM23, TIMM50, TIMM9, TIMMDC1, TJP1, TM9SF2, TM9SF3, TM9SF4, TMBIM4, TMCO1, TMED10, TMED2, TMED9, TMEM109,
TMEM160, TMEM161A, TMEM259, TMEM33, TMPO, TMX1, TNFRSF1A, TNFRSF1B, TNIK, TNK1, TNK2, TNPO1, TNPO2, TNRC6B, TOMM22, TOMM34, TOMM70, TOP1, TOP2A, TOR1AIP1, TOX4, TP53, TP53BP1, TPI1, TPM1,
TPM3, TPM4, TPP1, TPR, TRA2A, TRAFD1, TRAP1, TRIM13, TRIM21, TRIM28, TRIP13, TRMT112, TRMT6, TRMT61A, TSLIG3B, TSR1, TTC9C, TTI1, TTLL12, TUBA1A, TUBA1B, TUBA1C, TUBA4A, TUBAL3, TUBB,
TUBB1, TUBB2A, TUBB2B, TUBB3, TUBB4A, TUBB4B, TUBB6, TUBB8, TUFM, TXN, TXNDC5, TYMS, U2AF2, U2SURP, UBA1, UBA52, UBA7, UBAP2L, UBC, UBD, UBE2M, UBE2NL, UBE2S, UBE3C, UBL5,
UBR4, UCK2, UFL1, UIMC1, ULK3, UNC45A, UNC93B1, UPF1, UQCRC1, UQCRC2, USP10, USP15, USP39, USP7, UTP14A, UTP18, UTP23, UTP3, VAC14, VAMP8, VAPA, VAPB, VARS1, VASP, VAT1,
VCAM1, VCL, VCP, VDAC1, VDAC2, VDAC3, VIM, VPS35, VTA1, VTN, WASHC5, WBP2, WDR11, WDR36, WDR45B, WDR6, WDR77, WRNIP1, XPO1, XPO4, XPO5, XPO7, XPOT, XRCC4, XRCC5,
XRCC6, XRN2, YAE1, YARS1, YBEY, YBX1, YBX3, YES1, YIPF3, YIPF5, YME1L1, YTHDC2, YTHDF2, YWHAB, YWHAE, YWHAG, YWHAQ, YWHAZ, ZC3H11A, ZC3H15, ZC3H4, ZC3HAV1, ZCCHC3, ZFP91, ZFR,
ZMPSTE24, ZNF326, ZNF787, ZWILCH, ZYX
